Organism: Caenorhabditis elegans
Source: Gene Ontology annotations
Aspect: biological process
Evidence codes: IBA biological aspect of ancestor; IGI genetic interaction

Genes annotated directly (2):
- clr-1 (Receptor-type tyrosine-protein phosphatase;protein-tyrosine-phosphatase): involved in, IGI with egl-15 PMID:9585503
- sul-1 (Putative extracellular sulfatase Sulf-1 homolog): involved in, IBA

GO term: negative regulation of fibroblast growth factor receptor signaling pathway
Any process that stops, prevents, or reduces the frequency, rate or extent of fibroblast growth factor receptor signaling pathway activity.
Identifier: GO:0040037
Synonyms: down regulation of fibroblast growth factor receptor signaling pathway; down-regulation of fibroblast growth factor receptor signaling pathway; downregulation of fibroblast growth factor receptor signaling pathway; negative regulation of FGF receptor signaling pathway; negative regulation of FGF receptor signalling pathway; negative regulation of FGFR signaling pathway
Parent terms: is a negative regulation of signal transduction; is a regulation of fibroblast growth factor receptor signaling pathway; is a negative regulation of cellular response to growth factor stimulus
Regulates: negatively regulates fibroblast growth factor receptor signaling pathway
